Aphthous stomatitis
Homo sapiens, Enrichr library Rare Diseases AutoRIF Gene Lists

Set type: genes associated with a disease
Resource: https://amp.pharm.mssm.edu/geneshot/

Genes (232):
ABO, ABR, ACE, ACR, ADA, ADAR, ADM, AFP, AGA, AHR, AIM2, AMN, APC, APP, ARC, BAD, BAX, BCR, BOLL, BRAF, C1QB, C2, C3, C9, CA2,
CAD, CALCA, CAPS, CAPS2, CARD8, CASP1, CASP10, CASP3, CCK, CCL19, CCL3, CCL4, CCR1, CCR3, CCR5, CD14, CD163, CD19, CD2, CD27, CD34, CD36, CD4, CD40, CD5,
CD58, CD68, CD69, CD70, CD72, CD80, CD86, CD8B, CDA, CEACAM5, CEL, CFP, CGA, CHIA, CIC, CRH, CRP, CSF3R, CXCL10, CXCL8, CXCL9, CXCR3, DDC, DEFB1, DEFB4A,
EGF, EGFR, EN2, EVL, F2, F5, F8, FAS, FBXO6, FCGR3B, FES, FGF2, FH, FOXP3, FRY, FUT4, GALE, GAN, GATA2, GATA3, GPI, GRP, HAMP, HARS1, HBA1,
HFE, HGS, HLA-A, HLA-B, HLA-C, HLA-DQB1, HLA-DRB1, HLA-DRB3, HLA-DRB5, HMGB1, HP, HRAS, HTT, ICAM1, ICAM5, IDE, IFNG, IL10, IL12A, IL12B, IL13, IL15, IL17A, IL17C, IL17F,
IL17RA, IL17REL, IL18, IL18RAP, IL2, IL2RA, IL4, IL6, IL7, INHA, IRF1, ITCH, ITGA4, ITK, KCP, KIT, KY, LAT, LEPR, LGALS3, LIF, LIPI, LTA, MAL, MARCO,
MEFV, MKI67, MOK, MPO, MRAS, MSC, MSN, MTHFR, MTOR, MUC7, MVK, NLRP1, NLRP12, NLRP3, NME1, NNT, NOD2, NOS2, NOS3, NUCLEOLIN, OAT, OMD, OMP, OTC, PALM,
PCNA, PDCD1, PDF, PELO, PGD, PIP, PKD2, POLE, POLI, POMC, PON1, PTGS2, RAN, RELA, RHO, RHOG, RNASE7, S100A12, S100A8, S100A9, SARAF, SCD, SELE, SELL, SERPING1,
SLC6A4, SLN, SOCS1, SOCS3, SOD1, SRM, TBX21, TF, TG, TGFB1, TIMP1, TLE5, TLR1, TLR10, TLR2, TLR3, TLR4, TLR5, TLR6, TLR7, TLR8, TNF, TNFAIP3, TNFRSF1A, TPO,
TRIO, TTPA, VCAM1, VDR, VEGFA, VIT, XIAP
